corticotropin-releasing hormone receptor binding
Homo sapiens, Gene Ontology annotations

Binding to a receptor for corticotropin-releasing hormone (CRH), a polypeptide hormone involved in the stress response. It is released by the hypothalamus and stimulates the release of corticotropin by the anterior pituitary gland.

Identifier: GO:0051429
Synonyms: corticotropin releasing factor receptor binding; corticotropin-releasing factor receptor binding; CRF receptor binding; CRH receptor binding; CRHR binding
Parent terms: is a peptide hormone receptor binding; is a neuropeptide receptor binding
Child terms with annotated genes: corticotropin-releasing hormone receptor 1 binding (3); corticotropin-releasing hormone receptor 2 binding (4)
Aspect: molecular function
Evidence codes: IBA biological aspect of ancestor

Genes annotated directly (2):
- UCN3 (urocortin 3): enables, IBA
- UCN2 (urocortin 2): enables, IBA

Further genes annotated to more specific terms (3):
- CRH (corticotropin releasing hormone)
- GNAO1 (G protein subunit alpha o1)
- UCN (urocortin)
